H2731
Homo sapiens, Harmonizome dataset COSMIC Cell Line Gene CNV Profiles

cell line derived from -666 (Catalogue of Somatic Mutations In Cancer)

Set type: cell line
Association: gene-cell line associations by copy number variation of gene across cell lines
Measurement: copy number variation by microarray

High copy number (2):
KCNE1 RCAN1

Low copy number (36):
- PRAMEF9 (PRAME family member 9)
- CDCP1 (CUB domain containing protein 1)
- PRAMEF20 (PRAME family member 20)
- TMEM158 (transmembrane protein 158)
- LRRC38 (leucine rich repeat containing 38)
- PRAMEF19 (PRAME family member 19)
- PRAMEF17 (PRAME family member 17)
- PRAMEF10 (PRAME family member 10)
- PRAMEF8 (PRAME family member 8)
- USPL1 (ubiquitin specific peptidase like 1)
- CDC42BPA (CDC42 binding protein kinase alpha)
- COQ8A (coenzyme Q8A)
- RHD (Rh blood group D antigen)
- RABGAP1L (RAB GTPase activating protein 1 like)
- OR2T11 (olfactory receptor family 2 subfamily T member 11)
- FOCAD (focadhesin)
- OR2T10 (olfactory receptor family 2 subfamily T member 10)
- HACD4 (3-hydroxyacyl-CoA dehydratase 4)
- IFNB1 (interferon beta 1)
- IFNW1 (interferon omega 1)
- IFNA21 (interferon alpha 21)
- IFNA4 (interferon alpha 4)
- IFNA16 (interferon alpha 16)
- IFNA17 (interferon alpha 17)
- IFNA10 (interferon alpha 10)
- IFNA7 (interferon alpha 7)
- IFNA14 (interferon alpha 14)
- IFNA22P (interferon alpha 22, pseudogene)
- IFNA5 (interferon alpha 5)
- KLHL9 (kelch like family member 9)
- IFNA6 (interferon alpha 6)
- IFNA13 (interferon alpha 13)
- IFNA2 (interferon alpha 2)
- IFNA8 (interferon alpha 8)
- IFNA1 (interferon alpha 1)
- IFNE (interferon epsilon)
